NONHSAG009940
Homo sapiens, miEAA, NPInter mature

microRNAs (2):
- hsa-miR-103a-2-5p
- hsa-miR-338-3p
